Gene list: FIGNL2-DT
Species: Homo sapiens
Database: Enrichr library lncHUB lncRNA Co-Expression
Set type: genes whose expression correlates most with the named gene across public RNA-seq samples
Resource: https://amp.pharm.mssm.edu/lnchub/

Genes (100):
AGBL5 BBS1 BCAM BEND7 BHLHE41 BICC1 BLACAT1 BLOC1S5 C20orf204 CCDC146 CCDC148 CCDC198 CDH6 CLCF1 CLDN16 CLDN6 CRYGB CTF1 CTXN1 CXXC5 CYREN DCDC2 DOK5 DOK7 DYNC2LI1
DYRK1B EMX2 FAM171A2 FAM181A FGF18 FGFRL1 FIGNL2 FOLR1 GALNT11 GALNT14 GLIS2 GPRC5C HCFC1R1 HNF1B HOXD4 IFT22 IMPG2 ITGB8 ITM2B KAAG1 KCNK15 KCP KLHL14 LEMD1 LHX1
LIAT1 LRRC61 LZTS3 MAPK15 NPR1 NR2F6 NRBP2 PAPLN PAX2 PAX8 PBX2 PDE6B PDK2 PDZK1 PHOSPHO1 PKHD1 PLXNB1 PNOC PPP1R16A PTH2R RAI2 RGL3 RHEX RNF5 SAMD10
SHMT1 SLC2A11 SLC3A1 SLC6A12 SLCO4C1 SOX12 SPON1 SPTLC3 STPG3 TMEM139 TMEM150A TNFRSF12A TRABD2B TTC28 VASN VPS37D WNT10A WT1 WWC1 ZBTB46 ZFP92 ZNF250 ZNF467 ZNF503 ZNF579
